Organism: Mus musculus
Source: MSigDB 2026.2.Mm, GO biological process

Members (12):
Slc1a5 Slc25a18 Ucp2 Slc1a3 Slc25a22 Slc25a13 Slc1a2 Slc1a6 Slc1a1 Slc1a4 Slc25a12 Slc13a3

Gene list: GOBP_L_ASPARTATE_TRANSMEMBRANE_TRANSPORT
L-aspartate transmembrane transport
Exact source: GO:0070778
